regulation of translation (GO:0006417)
Mus musculus, miEAA, GO Annotations indirect mature

microRNAs (99):
mmu-miR-382-5p mmu-let-7e-5p mmu-miR-3085-3p mmu-miR-541-5p mmu-miR-106a-5p mmu-miR-362-3p mmu-miR-467f mmu-miR-1192 mmu-miR-20a-5p mmu-miR-590-5p mmu-miR-32-5p mmu-let-7a-5p mmu-miR-758-3p mmu-let-7c-5p mmu-miR-362-5p mmu-miR-133a-3p mmu-miR-298-5p mmu-miR-124-3p mmu-miR-29a-3p mmu-miR-16-5p mmu-let-7i-5p mmu-miR-466l-3p mmu-miR-669c-3p mmu-miR-291a-5p mmu-miR-363-5p
mmu-miR-200b-3p mmu-miR-135a-5p mmu-miR-494-3p mmu-miR-367-3p mmu-miR-5107-5p mmu-miR-466f-3p mmu-miR-876-5p mmu-miR-759 mmu-miR-9-5p mmu-miR-503-5p mmu-miR-3064-5p mmu-miR-155-5p mmu-miR-335-3p mmu-miR-34b-5p mmu-miR-709 mmu-miR-338-3p mmu-miR-3065-5p mmu-miR-466i-3p mmu-miR-324-3p mmu-miR-875-3p mmu-miR-15a-5p mmu-miR-202-3p mmu-miR-346-3p mmu-miR-466q mmu-miR-679-3p
mmu-miR-3082-5p mmu-miR-150-5p mmu-miR-329-3p mmu-miR-488-3p mmu-miR-21a-5p mmu-miR-7b-5p mmu-let-7b-5p mmu-miR-471-3p mmu-miR-17-5p mmu-miR-741-3p mmu-miR-25-3p mmu-miR-1931 mmu-miR-340-5p mmu-miR-1a-3p mmu-miR-29b-3p mmu-miR-1961 mmu-miR-139-5p mmu-miR-5128 mmu-miR-363-3p mmu-miR-301b-3p mmu-let-7d-5p mmu-miR-92b-3p mmu-miR-339-5p mmu-miR-5104 mmu-miR-501-5p
mmu-miR-291b-5p mmu-miR-3089-5p mmu-miR-1195 mmu-miR-101b-3p mmu-miR-495-3p mmu-let-7g-5p mmu-miR-125a-5p mmu-miR-3090-5p mmu-miR-7a-5p mmu-miR-101a-3p mmu-miR-206-3p mmu-miR-18a-5p mmu-miR-125b-5p mmu-miR-590-3p mmu-miR-1199-5p mmu-miR-10b-5p mmu-miR-92a-3p mmu-miR-706 mmu-miR-804 mmu-miR-132-3p mmu-miR-10a-5p mmu-miR-98-5p mmu-miR-30e-5p mmu-let-7f-5p
